Organism: Aspergillus nidulans FGSC A4
Source: Gene Ontology annotations
Aspect: molecular function
Evidence codes: IBA biological aspect of ancestor

Genes annotated directly (1):
- ANIA_10924: enables, IBA

GO term: ATP:3'-cytidine-cytidine-tRNA adenylyltransferase activity
Catalysis of the reaction: a tRNA with a 3' CC end + ATP = a tRNA with a 3' CCA end + diphosphate.
Identifier: GO:0052929
Synonyms: ATP:3'-CC-tRNA adenylyltransferase activity
Parent terms: is a adenylyltransferase activity; is a catalytic activity, acting on a tRNA
